# Nrf1 (nuclear respiratory factor 1) (part 1 of 3)

Organism: Mus musculus
Source: UniBind robust binding sites
Method: ChIP-seq peaks with a well-placed motif match, within 1000 bases of a transcription start site; from most of the collection's experiments

Genes with a site, most supported first (8344):
Pcmtd1, Tram1, Rpl7, Sdhaf4, ENSMUSG00000102495, Phf3, Rab23, Cox5b, Unc50, Coa5, Tsga10, Gm26805, Mrpl30, Mitd1, Rnf149, Uxs1, Gm31812, Asnsd1, Gm28551, Asdurf, Tmem237, ENSMUSG00000097573, Nbeal1, Cyp20a1, Mettl21a,
Gm28982, Arpc2, Cnot9, Usp37, Mrpl44, Nucleolin, ENSMUSG00000073627, Hjurp, Ilkap, Ift54, Hdac4, Hdlbp, Septin2, Sept2, D2hgdh, Fam174a, Kdsr, Ptpn4, Ccdc93, Actr3, Ccnt2, 2900009J06Rik, Dyrk3, Rabif, Ipo9,
Ddx59, 9230116N13Rik, Zfp281, Platr23, Zbtb41, Cop1, Cacybp, 4933417C20Rik, Kifap3, Pou2f1, Gm26665, Dcaf8, Smyd3, Parp1, Rab3gap2, Bpnt1, Angel2, Pacc1, Ints7, Dtl, Fbxo5, Ginm1, Ppil4, Fbxo30, ENSMUSG00000097007,
Bclaf1, ENSMUSG00000069713, Rps12, Gm23130, Stx7, Cep57l1, Sesn1, Armc2, 1700016J18Rik, Foxo3, Gopc, Gm47580, P4ha1, Dnajb12, Anapc16, Ascc1, Psap, Ppa1, Ccar1, Dna2, Herc4, ENSMUSG00000045391, Ado, Cisd1, Ipmk,
Specc1l, Smarcb1, Prmt2, Pcnt, Pofut2, Gm10941, Pttg1ip, Cfap410, Mier2, Cdc34, Polrmt, Wdr18, Gpx4, Atp5f1d, Cirbp, Dazap1, Mex3d, Mbd3, ENSMUSG00000089228, Adat3, Scamp4, Csnk1g2, Mknk2, Mob3a, Izumo4,
Sf3a2, Plekhj1, Sppl2b, Lsm7, Timm13, Sgta, Thop1, Map2k2, Pias4, Apba3, Mrpl54, Cactin, Fzr1, Zfp873, AU041133, ENSMUSG00000112110, Tdg, Nudt4, Atxn7l3b, ENSMUSG00000097185, Tmem19, Yeats4, Gm48772, Tbk1, Mon2,
Shmt2, Drg1, Mrps24, Ddx56, Tmed4, Fignl1, ENSMUSG00000085665, Mpg, Npm1, Spdl1, Nudcd2, Hmmr, Lsm11, Hnrnph1, Clk4, Msantd5l, Ppp2ca, ENSMUSG00000093006, Kif3a, A430108G06Rik, Rapgef6, Hint1, Cnot8, Iba57, Arf1,
Snap47, Jmjd4, Alkbh5, Pigl, Ubb, ENSMUSG00000087120, Ndel1, Per1, Cntrob, Trappc1, Fxr2, Mpdu1, Mir1934, Senp3, Tnfsf13os, Polr2a, Phf12, Fam222b, Bltp2, Sarm1, Nf1, Ppm1d, Ints2, Tubd1, Rps6kb1,
Utp18, Mbtd1, Zfp652, Zfp652os, Mrpl45, Rpl19, Nr1d1, Msl1, Klhl11, Naglu, Mlx, Retreg3, Tubg1, Ezh1, Vat1, Lsm12, Kif18b, Hexim1, Map3k14, ENSMUSG00000078635, Kansl1, Mtnap1, Vcf1, Nat9, Slc38a12,
Grb2, Wbp2, Mfsd11, Srsf2, Sec14l1, Cyth1, Cant1, Bahcc1, Nploc4, Hgs, Arl16, P4hb, Sirt7, Mir6936, Rab10, Cenpo, Ptrhd1, Wdr35, Odc1, Adi1, Sh3yl1, Acp1, Dld, Nampt, Sypl1,
4933406C10Rik, Strn3, Dtd2, Eapp, ENSMUSG00000096349, Mipol1, Prps1l3, Pnn, Gm527, Prpf39, Tmx1, Mthfd1, Gm47525, Susd6, Gm47941, Cipc, Snw1, Zc3h14, Rps6ka5, Papola, Hsp90aa1, ENSMUSG00000103898, Dync2i1, Tasor2, Lyst,
B3galnt2, Psma2, Mrpl32, BC005537, Acot13, Tdp2, Mrs2, Wrnip1, Prpf4b, ENSMUSG00000113170, Slc35b3, ENSMUSG00000096932, Tmem170b, Tbc1d7, Faf2, Zfp346, Tmed9, Caml, B230219D22Rik, ENSMUSG00000021557, ENSMUSG00000114526, Fastkd3, Mtrr, Tent4a, Srd5a1,
Nsun2, Ndufs6, Mrpl36, Lpcat1, Sdha, Ccdc127, Rfesd, Atg10, Fam151b, Zfyve16, Tent2, Ankra2, Utp15, Btf3, Gm9828, Slc30a5, Trappc13, Trim23, Shld3, Mocs2, Pelo, Gm10734, Nr1d2, Saysd1, Sec24c,
Actr8, Uqcc5, Nisch, Glud1, Shld2, Ccser2, Wdhd1, Socs4, Gm49150, Dad1, Abhd4, Sap18, Mir3077, Nup58, Sacs, Trim13, Dleu2, ENSMUSG00000097997, ENSMUSG00000098626, Wdfy2, Mir8098, Slc39a14, Reep4, Med4, Sucla2,
Ndfip2, Ubac2, ENSMUSG00000102112, Tm9sf2, ENSMUSG00000085615, Nadk2, Otulin, Dap, Ropn1l, Gm49208, Cct5, Atpsckmt, Cox6c, Pabpc1, Atp6v1c1, Rad21, Tmem65, Cyrib, ENSMUSG00000093387, Trappc9, Chrac1, Ptk2, Gm49066, Eef1d, Tigd5,
Hsf1, Bop1, Cpsf1, Tonsl, Arhgap39, Zfp251, Commd5, Cby1, Fam227a, Cbx6, Npcd, Sgsm3, Rbx1, Smdt1, Ndufa6, Arfgap3, Ttll1, Mcat, Ttll12, Phf21b, Nup50, Zbed4, Pim3, Rpap3, Tmem106c,
Asb8, Tuba1b, ENSMUSG00000116223, Mcrs1, 1700120C14Rik, Tmbim6, Bcdin3d, Letmd1, ENSMUSG00000097827, Pcbp2, Atp5mc2, Mir688, Cbx5, Hnrnpa1, Dnaja3, Mettl22, Txndc11, Mrtfb, Parn, Bfar, Pphln1-ps1, A930007A09Rik, Mpv17l, Pdxdc1, Prkdc,
Mcm4, Yars2, Snap29, Pi4ka, Thap7, Gm49785, Abcf3, Gm15760, Eif4g1, Vps8, Opa1, Pigx, Cep19, Dynlt2b, Lrch3, Snx4, Zfp148, 1700007L15Rik, Slc49a4, Hspbap1, Kpna1, ENSMUSG00000086324, Wdr5b, Tmem39a, Atg3,
Slc35a5, Abhd10, Tfg, 4930453N24Rik, D16Ertd472e, Rwdd2b, Mis18a, Paxbp1, 4931406G06Rik, Ifnar1, Donson, Gm10785, Smim11, Morc3, ENSMUSG00000116927, Zbtb21, Sft2d1, 4930506C21Rik, Gm49987, Prkn, Pacrg, Acat2, Fam120b, Zfp213, Pkmyt1,
Flywch1, Gm16275, ENSMUSG00000117488, Tbc1d24, Ccnf, Mlst8, Ndufb10, Telo2, Rnf8, ENSMUSG00000098374, ENSMUSG00000117376, Ccdc167, ENSMUSG00000117434, Zfand3, Gm50019, U2af1, Akap8, Cenpq, Mmut, Cdc5l, B230354K17Rik, Mrpl14, Tmem63b, Polh, Xpo5,
Zfp318, Nfya, Oard1, Tbc1d5, Sgo1, Zfp119b, Yju2, Gm16712, Sh3gl1, Mydgf, Safb2, Safb, Ranbp3, Dus3l, Gtf2f1, ENSMUSG00000109739, Vapa, Ralbp1, ENSMUSG00000117335, Zbtb14, Tgif1, Myl12a, Gm49909, Wdr43, ENSMUSG00000117637,
Dpy30, Birc6, Fam98a, Heatr5b, Gpatch11, Cox7a2l, Pigf, Cript, Mcfd2, Kif5b, ENSMUSG00000117519, Rab18, Rock1, Esco1, Mib1, Taf4b, Garem1, Ino80c, Pkd2l2, Paip2, Gm50163, Ube2d2a, Slc35a4, Apbb3, Spry4,
ENSMUSG00000118257, Dcp2, Hsd17b4, Cep120, Hmgxb3, Csnk1a1, Napg, Ptpn2, Seh1l, Gm26910, Cep192, 4930549G23Rik, Poli, Smad4, Mbd1, Acaa2, ENSMUSG00000088689, Gm23119, Hdhd2, Naa12, Txnl4a, Timm21, Fbxo15, Tmx3, Ndufs8,
Kdm2a, Rbm4b, Rbm14, Gm21992, Ccs, Ccdc87, Rab1b, Sart1, ENSMUSG00000117959, Dpf2, Gm42067, Pola2, Sf1, Esrra, Naa40, Rtn3, Atl3, Hnrnpul2, Ttc9c, Ints5, Asrgl1, ENSMUSG00000024658, Fen1, Tmem258, Tmem109,
Patl1, Zfp91, Lpxn, Gm44505, Cep78, C130060C02Rik, Vps13a, ENSMUSG00000046388, Smc5, Pabir1, Tnks2, Pgam1, Zdhhc16, Exosc1, Mms19, Ubtd1, Kazald1, Btrc, ENSMUSG00000114673, Sufu, Arl3, Sfxn2, Pcgf6, Mxi1, Eif3a,
Atp5f1c, Kin, Ehmt1, Zmynd19, Anapc2, Ssna1, Man1b1, Rabl6, Tmem250, Sec16a, 0610009E02Rik, Dync2i2, Exosc2, Pomt1, ENSMUSG00000086216, Dnm1, Zbtb43, Mapkap1, Rab14, Morn5, Ndufa8, Rpl35, Golga1, Arl5a, A430018G15Rik,
Wdsub1, Zc3h15, Fnbp4, Mtch2, Ext2, Disp2, Chp1, Exd1, Mga, Snap23, Ctdspl2, Mageb3, Spata5l1, Shc4, Eid1, Dtwd1, Fam227b, Gabpb1, ENSMUSG00000098024, Usp8, Ncaph, Stard7, ENSMUSG00000103957, Anapc1, Zc3h8,
Nop56, Pank2, Entpd6, Fkbp1a, ENSMUSG00000087433, Tbc1d20, Uqcc1, Ergic3, 6430550D23Rik, Dlgap4, 4930405A21Rik, Ndrg3, Dsn1, Samhd1, Ralgapb, Top1, Plcg1, Oser1, ENSMUSG00000099632, Sys1, Gm14302, Gm20458, Pcif1, Cse1l, Znfx1,
Zfas1, Gm25878, ENSMUSG00000098430, Rnf114, Pard6b, Rae1, Vapb, Nelfcd, Prelid3b, Lsm14b, Mrgbp, Ythdf1, Dnajc5, Pcmtd2, Mynn, Zfp639, Anxa5, 1810062G17Rik, Mir7009, Plk4, Mfsd8, Abhd18, Gm2011, 6430590A07Rik, Pgrmc2,
Naa15, Rab33b, Gm38160, Cog6, Exosc8, Alg5, Rfxap, Selenot, Slc33a1, Ift80, Smc4, Trim59, Naxe, Cct3, Tsacc, Ints3, Mrpl9, Oaz3, Prpf3, Gm26594, Wars2, Sike1, Bcas2, Slc16a1, Gstm5,
4933431E20Rik, Sars1, Prmt6, Rnpc3, Rtca, Egf, Ostc, Papss1, Lamtor3, Gm43689, Eif4e, Mir1956, Srsf11, Sdcbp, Rad54b, Wwp1, Pnisr, Pnrc1, Bag1, Chmp5, Kif24, Nudt2, Fam219a, Dnai1, Ccdc107,
Rmrp, Rnf38, Zcchc7, Tdrd7, Ncbp1, Tstd2, Xpa, Rad23b, Atp6v1g1, Kdm4c, ENSMUSG00000085482, Ccdc171, Haus6, Mllt3, Gm12631, Cdkn2a, Cc2d1b, Gm12743, Gpbp1l1, Eif2b3, Ctps1, Smap2, Zmym4, Zmym1, Taf12,
Rcc1, Snora73a, Snhg3, Ppp1r8, Stx12, Gm13033, Wdtc1, Rsrp1, Srrm1, Rcan3, Pithd1, Cdc42, Rap1gap, Rap1gapos, Hp1bp3, Ubr4, Crocc, Szrd1, Zbtb17, Spen, ENSMUSG00000048406, Dffb, Cep104, Nadk, Atad3a,
Atad3aos, Sdf4, B3galt6, Tomm7, Klhl7, Kmt2c, Xrcc2, Ube3c, Selenoi, Preb, Ift172, Ppp1cb, Gm43312, Ctbp1, Uvssa, Tada2b, Cfap184, Rbpj, Ube2k, Clock, Gm7467, Polr2b, Noa1, Grsf1, Uso1,
2010109A12Rik, Ccni, Cnot6l, Hnrnpdl, Coq2, Nudt9, Gm43545, Lrrc8b, Cdc7, Btbd8, Glmn, Rpap2, Pcgf3, Gtpbp6, Ep400, Gm15559, Pitpnb, ENSMUSG00000099219, Gm27680, Tpst2, Ssh1, Git2, Sppl3, Srsf9, Cox6a1,
ENSMUSG00000107288, Rab35, 1110006O24Rik, Tmem116, Erp29, Acad12, Acad10, Brap, Tmem120b, Ccdc62, Snrnp35, Ccdc92, Zfp664, Dhx37, Gm43752, Aacs, Stx2, Ran, Sumf2, Vkorc1l1, Castor2, Gm15627, Rfc2, Eif4h, Abhd11,
Gm43372, Stx1a, Bcl7b, Ywhag, Ssc4d, Dtx2, Polr2j, Prkrip1, Ufsp1, Mir8116, Pop7, 9130604C24Rik, Zcwpw1, Chst12, Wipi2, Spdye4b, Rbak, Zfp12, Daglb, Fam220a, Smim10l3, Arpc1a, Ptcd1, Cpsf4, Pan3,
Pds5b, C1galt1, Tmem106b, Capza2, Wasl, Hilpda, Atp6v1f, Cnot4, Mrps33, Casp2, Hibadh, Tax1bp1, Gm43966, Plekha8, Kbtbd2, ENSMUSG00000108080, Krcc1, Mir8112, Chmp3, ENSMUSG00000107406, Kdm3a, Polr1a, Ptcd3, Gcfc2, Pcgf1,
Nagk, Zfp638, Alms1, Tia1, Gmcl1, Gm44036, Nfu1, Zxdc, Tmem43, Chchd4, Rbsn, Rpusd3, Brk1, Tmcc1, Ankrd26, Wnk1, Gpr19, 2810454H06Rik, Leng8, D030047H15Rik, Ppp6r1, Gm44878, Zfp784, Gm45133, U2af2,
Zfp787, Gm45841, Gm36371, Zfp78, Rps5, Trim28, Sae1, Mypop, Six5, Qpctl, Snrpd2, Ppp1r37, Zfp94, Irgq, Gm53033, Xrcc1, B9d2, Sertad1, Psmc4, Eid2b, Hnrnpl, Gm44702, Actn4, Map4k1, Eif3k,
Zfp82, Tbcb, Polr2i, Psenen, U2af1l4, Gm49396, Nudt19, ENSMUSG00000097509, Pdcd5, Etfb, Etfbl, Emc10, Garin5a, Atf5, ENSMUSG00000074141, Nup62, Odad1, Gm45442, Nomo1, Ldha, Klf13, Nsmce3, Mef2a, Akap13, Unc45a,
3110040N11Rik, Gm45845, Gm45016, Eed, E230029C05Rik, Alg8, Thap12, ENSMUSG00000086477, Lipt2, Dctn5, Palb2, Katnip, Gtf3c1, Sgf29, 2510046G10Rik, Taok2, Kctd13, Pagr1a, Pagr1b, Srcap, 1700008J07Rik, Zfp696, Nsmce4a, 2310057M21Rik, Pstk,
Uros, Bccip, 9430038I01Rik, Ppfia1, Fadd, Trappc5, Gm45231, Map2k7, Gm49320, Gm7461, Lig4, Ing1, Ankrd10, Mir7238, Slc9d1, Dcun1d2, ENSMUSG00000107742, Mcph1, Vdac3, Lsm1, Bag4, Hgsnat, Rnf170, Hook3, Gm45692,
Eri1, Lrp2bp, Ankrd37, Ing2, ENSMUSG00000074357, Ints10, Atp6v1b2, Slc18a1, Zfp866, Gm20422, Ndufa13, Yjefn3, Gatad2a, Borcs8, Rfxank, ENSMUSG00000079033, Armc6, Sugp2, Upf1, Crtc1, Ell, Ankle1, Mvb12a, Pgls, Rab8a,
Gm16091, Eps15l1, Gm45779, Cherp, Tmem38a, Smim7, Sin3b, Mmaa, ENSMUSG00000097174, Usp38, Tecr, Brme1, Cc2d1a, Mri1, Yju2b, Rad23a, 4921524J17Rik, 1700051O22Rik, Heatr3, ENSMUSG00000055968, Mir7071, Bbs2, Nae1, Ca7, Cbfb,
Phaf1, Atp6v0d1, ENSMUSG00000104168, Ctcf, Agrp, Gm5914, Pard6a, Acd, Gfod2, Nob1, Cmtr2, Bcar1, Tmem170, Kars1, Terf2ip, Wwox, Mphosph6, ENSMUSG00000074065, Usp10, ENSMUSG00000092329, 6430548M08Rik, Gse1, 1700016A09Rik, Mthfsd, Map1lc3b,
Banp, Gm27011, Zc3h18, Mvd, Cdt1, Spg7, Cdk10, Afg3l1, Sprtn, Exoc8, Tarbp1, Gm26397, Tomm20, Birc2, Mtmr2, Med17, Cep295, Yipf2, Timm29, Smarca4, Ccdc159, Tmem205, Anln, Hyls1, Pate2,
Hinfp, Ube4a, Rexo2, Gm5617, Rbm7, Pts, Gm47077, Sdhd, Timm8b, Ddx10, Psma4, AY074887, Nrg4, Tmem266, Fam219b, ENSMUSG00000097445, Scamp2, Csk, Parp6, 2300009A05Rik, Gm16759, Clpx, Mtfmt, Tpm1, Bnip2,
Gm28731, Rnf111, Sltm, Nedd4, Ube3d, Cyb5r4, Tmed3, Copb2, ENSMUSG00000051074, Faim, Stag1, Pccb, Cdv3, Alas1, Gm33564, Nprl2, Cyb561d2, Rhoa, Tcta, Nckipsd, Uqcrc1, Smarcc1, Elp6, Scap, Ccdc12,
Dync1li1, Acaa1a, Exog, 4930516B21Rik, Rpsa, Rpl14, Sec22c, Snrk, Abhd5, Gripap1, 5730405O15Rik, Zfp182, Wdr44, Aifm1, Rpl10, Maged1, Snx12, Fam120c, A230072E10Rik, Kdm5c, Lypla1, Gm37988, Rgs20, Vcpip1, Gm39590,
Smap1, Fam168b, Kansl3, Tmem131, Inpp4a, ENSMUSG00000102231, Slc67a2, Slc39a10, Ccdc150, Pgap1, Sf3b1, Clk1, Wdr12, Cnppd1, Retreg2, Gigyf2, Cops8, Stk25, Gm28536, Clasp1, Dbi, 3110009E18Rik, Insig2, Gm37174, Phlda3,
Camsap2, Edem3, 2810414N06Rik, Arpc5, Rgl1, Dhx9, Tor1aip1, Tor1aip2, Sft2d2, Mgst3, Usp21, Usf1, Sdccag8, Cep170, Hnrnpu, Taf1a, Cenpf, Ppp2r5a, Rmnd1, Dcph1, Katna1, B430219N15Rik, Shprh, Mtfr2, L3mbtl3,
Echdc1, ENSMUSG00000110830, Trmt11, Hint3, Atg5, Hnrnph3, Pbld2, Ctnna3, Zwint, Lss, Slx9, Gatd3a, Pwp2, Polr2e, Klf16, Dapk3, ENSMUSG00000053603, Gna11, Pwp1, Arl1, Gm4925, Poc1b, Zdhhc17, Tbc1d15, Mdm2,
Slc35e3, Cand1, Kics2, Mbd6, ENSMUSG00000092593, Ddit3, ENSMUSG00000092384, LOC139637967, Ptges3, Timeless, Kremen1, Urgcp, Ube2d-ps, Pold2, Pno1, Dnaaf10, C1d, Fancl, Nprl3, Med7, Mgat1, Zfp2, Trappc2b, Hspa4, Slc22a5,
Tnip1, Zfp692, Zfp672, ENSMUSG00000087347, Gid4, Atpaf2, Llgl1, Usp22, Mapk7, Gm12309, Mybbp1a, Pafah1b1, Srr, Smg6, Ssh2, Dhrs13, Dhrs13os, Pigs, Slc46a1, Tmem97, Lyrm9, Dusp14, Aatf, Kat7, Gm11520,
Spop, Phb1, Socs7, Wipf2, Eif1, Klhl10, Nt5c3b, Odad4, Kat2a, Gpatch8, Ccdc43, Ddx42, Ccdc47, Prkca, Prpsap1, Usp36, Cbx2, Slc25a10, ENSMUSG00000086929, Arhgdia, ENSMUSG00000102881, Alyref, Anapc11, Pcyt2, Mafg,
Asxl2, 1110002L01Rik, Rhob, Pum2, Laptm4a, Osr1, Smc6, Gen1, Lpin1, E2f6, Cpsf3, ENSMUSG00000062352, Crppa, ENSMUSG00000091007, G2e3, Snx6, Mettl28, Srp54a, Ppp2r3c, Prorp, Gemin2, Fkbp3, Rps29, ENSMUSG00000099021, ENSMUSG00000105788,
ENSMUSG00000106279, Arf6, ENSMUSG00000052673, Sav1, Arid4a, 3110056K07Rik, Pcnx4, Wdr89, Max, Fut8, ENSMUSG00000112150, Pals1, Atp6v1d, Eif2s1, Dnal1, Ptgr2, Ylpm1, Ttll5, Erg28, Gtf2a1, Efcab11, Tdp1, Btbd7, Wdr20, Cdc42bpb,
Atp5mj, Siva1, Ncapg2, D430020J02Rik, Zscan12, H4c8, Gm11335, Gmnn, Bphl, Gm47061, Nol7, Spin1, Cks2, Thoc3, Smad5, ENSMUSG00000098614, ENSMUSG00000098732, Naa35, Isca1, ENSMUSG00000089875, Prxl2c, ENSMUSG00000110393, Gm28557, Arsk, Skic3,
Arrdc3, Tmem161b, A230107N01Rik, Msh3, Dhfr, Ap3b1, Gm9776, Tbca, Fcho2, Adamts6, Flnb, Cep15, Gm49355, Dennd6a, Arf4, ENSMUSG00000090861, Nek4, Prxl2a, Gnpnat1, Cnih1, Gm48933, Oxa1l, Haus4, Acin1, 1700123O20Rik,
Ppp1r3e, Eef1akmt1, 1700039M10Rik, Xpo4, Ska3, Mrpl57, Spryd7, Zfp395, Gm48449, Kctd9, Cdca2, Chmp7, Xpo7, Rcbtb2, Tdrd3, Commd6, Mycbp2, Dnajc3, Dock9, Prkaa1, Tars1, Azin1, Gm49077, Eif3e, Eif3h,
Fam91a1, Asap1, Zfat, Grina, Rbfox2, Polr2f, 1700088E04Rik, Siral2, Cdpf1, Gramd4, Sbf1, Gxylt1, Scaf11, Rhebl1, Cox14, Zfp740, Rarg, ENSMUSG00000005983, Ift38, ENSMUSG00000103481, Adcy9, Pam16, Nudt16l1, Gm16861, Pmm2,
Tmem186, Med15, Eif2b5, Ap2m1, Polr2h, Senp2, Ubxn7, Fyttd1, Rubcn, Ccdc14, Pdia5, Ndufb4, Naa50, Atp6v1a, Spice1, Atp5pf, Hemk2, Atp5po, ENSMUSG00000087190, Setd4, ENSMUSG00000116838, Dynlt1a, Qki, Riok2, Gm53028,
Zfp160, Srrm2, Atp6v0c, Ciao3, Luc7l, Kifc5b, Stk38, Wdr4, Gm50103, Pknox1, ENSMUSG00000093323, Cd2ap, Enpp4, Supt3, Abcc10, Rpl7l1, Gm20517, Bysl, Med20, Ddx11, Spast, Cebpzos, Srsf7, Ttc39d, Sos1,
Lrpprc, Msh2, Svil, Rbbp8, Gm50069, Slc39a6, Elp2, Iws1, Map3k2, Apc, Gm10548, Fam13b, Hspa9, Pfdn1, ENSMUSG00000065145, Rnf14, Fem1c, Ppic, Dctn4, Katnal2, Zfp236, Gm10524, Pacs1, Cfl1, Mrpl49,
Fau, Atg2a, Ehd1, Gm14963, ENSMUSG00000079467, Slc3a2, Gm25855, Gm25894, ENSMUSG00000108414, Carnmt1, Brd10, Gm50373, Sgms1, Sgms1os1, Lipa, Pi4k2a, Erlin1, Oga, Stn1, Fhip2a, B230217O12Rik, Eno4, Suv39h2, Upf2, Rbm17,
Wdr5, Gm25541, Gm13421, Set, Zdhhc12, Crat, Ptpa, St6galnac4, Ralgps1, Gapvd1, Qtman, Psmd14, Scrn3, Cirsr, Atp5mc3, Zdhhc5, Clp1, Knl1, AV039307, Ttbk2, Tubgcp4, Zscan29, Eif3j1, ENSMUSG00000104603, Mrps26,
4930473A02Rik, Cds2, Mkks, Slx4ip, Gm56450, Dstn, Ralgapa2, Nxt1, Nanp, Pdrg1, Eif2s2, Itch, Dynlrb1, Blcap, Tti1, Rprd1b, Zhx3, Mybl2, Dnttip1, Wfdc3, Ube2c, ENSMUSG00000086453, Stau1, Ube2v1, Aurka,
Cstf1, Dido1, Ppdpf, Gmeb2, Prpf6, ENSMUSG00000082766, Fxr1, Gm43077, Ccna2, D3Ertd751e, Sclt1, Serp1, Eif2a, Rsrc1, Etfdh, 4930579G24Rik, Jtb, Mrps21, C920021L13Rik, Csde1, Atxn7l2, Psma5, ENSMUSG00000085102, Tmem167b, Gpsm2,
Arln, 4933405D12Rik, Ap1ar, Gm43653, Cisd2, Metap1, Rap1gds1, Spata1, Gng5, Acadm, Lrriq3, Fpgt, ENSMUSG00000085558, Ccne2, Ndufaf4, Akirin2, Rars2, Orc3, Ndufb6, Ube2r2, Dcaf12, Arhgef39, Alg2, Sec61b, Stx17,
Tmem38b, Elp1, Abitram, Dnajc25, ENSMUSG00000092345, Ptbp3, ENSMUSG00000046145, Hsdl2, Trim32, Focad, Slc35d1, Lrrc42, Ift25, Scp2, Mknk1, Ipp, Svbp, Ndufs5, Mycbp, Meaf6, Gm12932, Srsf4, Med18, Pigv, Kdm1a,
Pink1, ENSMUSG00000098364, Fbxo42, Dnajc11, Acot7, Icmt, Pex10, Gnb1, Ints11, Cptp, Acap3, Pusl1, Ube2j2, Kmt2e, 5031425E22Rik, Paxip1, ENSMUSG00000101678, Gtf3c2, Rbks, Babam2, Ywhah, Poln, Haus3, Afap1, Grpel1,
2210406O10Rik, Wdr1, Med28, Sepsecs, Pi4k2b, Stim2, Wdr19, Smim14, Gm43552, ENSMUSG00000107195, Nfxl1, Ociad1, Fip1l1, Ppat, Paics, Thoc2l, ENSMUSG00000099061, Gm29464, Rpl5, Atp5me, ENSMUSG00000118523, Tmem175, Gak, Sart3, Iscu,
Spring1, Rnft2, Naa25, Mapkapk5, Adam1a, Gm42878, Fam216a, Gpn3, Bcl7a, ENSMUSG00000087336, Vps33a, Denr, Mphosph9, Mtrfr, Sbno1, ENSMUSG00000099144, Gtf2ird2, Gtf2i, Lrwd1, Alkbh4, Fis1, Plod3, Znhit1, Lamtor4, Actb,
Rnf216, Smurf1, Usp12, ENSMUSG00000104845, Uspl1, Mm2pr, Gpr85, Tspan12, Gm30270, Ndufa5, Asb15, Zfp800, Ahcyl2, Tmem209, Ssmem1, Ezh2, Gars1, Mad2l1, Immt, Gm44771, Dctn1, Spr, Gfpt1, Plxna1, ENSMUSG00000045095,
Tmf1, Ppp4r2, Setd5, Gt(ROSA)26Sor, Atg7, Raf1, ENSMUSG00000107994, Zfp248, Adipor2, Pex26, Tulp3, Gm26770, Fam234b, Atf7ip, Gm44140, Fgfr1op2, Ints13, Sinhcaf, Rps9, Ube2s, Zfp444, Zfp667, Chmp2a, Ube2m, Dhx34,
Arhgap35, Strn4, Fkrp, Dact3, 9330104G04Rik, Sympk, Foxa3, Fbxo46, Fosb, Ercc2, Zfp180, Smg9, Dedd2, ENSMUSG00000108523, Cic, Bckdha, Exosc5, Ccdc97, Sertad3, Akt2, Fbl, ENSMUSG00000109015, Rps16, ENSMUSG00000077711, Zfp260,
Zfp146, Gm5113, Usf2, ENSMUSG00000097750, Ccne1, Zfp619, Zfp719, Pih1d1, Aldh16a1, Saal1, Spty2d1, Gm32031, Nipa1, Ube3a, Gm38393, Snrpn, Snurf, Tm2d3, Cib1, Gdpgp1, Rps17, 2900076A07Rik, ENSMUSG00000109383, Tmem135, Gm44995,
Capn5, Emsy, Fchsd2, Anapc15, Sbf2, Kdm8, Sh2b1, Atxn2l, Mylpf, Tbc1d10b, Rnf40, Cfap119, Stx4a, Plekha1, ENSMUSG00000086108, Bub3, Ppp2r2d, Mapk1ip1, Bnip3, Lrrc27, Stk32c, Gm45328, Mtg1, Gatd1, Ap2a2,
Arhgef18, Pex11g, Mcoln1, Abhd13, Tubgcp3, 4931415C17Rik, Tfdp1, Cln8, Adam9, Tm2d2, Wrn, Purg, Cfap97, Zfp963, Pbx4, Nr2c2ap, Uba52, Pgpep1, Lsm4, Jak3, Med26, Nr3c2, Anapc10, Abce1, Ndufb7,
Ddx39a, Rnaseh2a, Mt2, Gm45774, Setd6, Matcap1, ENSMUSG00000110611, Fhod1, Slc9a5, Cog8, Nip7, Nfat5, Dhodh, Rfwd3, Cfdp1, Cmc2, Cenpn, Mbtps1, Dnaaf1, Hsdl1, Tcf25, Rab4a, Arv1, Ttc13, Irf2bp2,
Kbtbd3, Aasdhppt, Dnmt1, Raver1, ENSMUSG00000086016, ENSMUSG00000111497, Atg4d, Vps26b, Ncapd3, Ddx25, Pus3, Hspa8, Vps11, Slc37a4, Npat, Atm, Idh3a, Ireb2, Scaper, Gm7435, Myo9a, Senp8, Hacd3, Oaz2, Vps13c,
Rfx7, 4930509E16Rik, Rsl24d1, Lrrc1, ENSMUSG00000099094, Mto1, Gm17324, Cdc50a, 4930429F24Rik, Cep162, Snx14, Dipk2a, Armc8, Atp2c1, Twf2, Tmem115, Rassf1, Ip6k1, 4930535L15Rik, Dag1, Celsr3, Map4, Ptpn23, Pdcd6ip, Cmc1,
Gm17399, Ctnnb1, Higd1a, ENSMUSG00000111079, Tcaim, Otud5, Hdac6, Wdr13, Cask, Fundc1, Cdk16, Fmr1, ENSMUSG00000098736, Idh3g, Ssr4, Pdzd4, Mecp2, Ercc6l, Pbdc1, Pgk1, Cenpi, Morf4l2, BC065397, Maged2, Rbbp7,
Tceanc, Tcea1, Rb1cc1, ENSMUSG00000090031, Mybl1, Tmem70, Efhc1, Tram2, Gm28287, Tmem14a, ENSMUSG00000102766, Plekhb2, Cnnm3, Eif5b, Txndc9, Rev1, Nck2, Tex30, Wdr75, Osgepl1, Coq10b, ENSMUSG00000103030, Hspd1, Hspe1, Mars2,
Orc2, Gm15834, Bmpr2, Abi2, Creb1, Kansl1l, ENSMUSG00000094050, Xrcc5, Rpl37a, Aamp, Pnkd, Ctdsp1, Zfand2b, Ankzf1, Atg9a, Dnajb2, Gm28294, Farsb, Ap1s3, Rhbdd1, Cab39, Itm2c, Ptma, Dis3l2, Atg16l1,
Hes6, Pask, Ppp1r7, Farp2, Thap4, Atg4b, Ing5, Phlpp1, Gm20753, Tmem177, Cxcr4, Cd55, ENSMUSG00000085526, Slc45a3, Gm29103, Rbbp5, 6030442K20Rik, Optc, Ppp1r12b, Ube2t, Kif21b, Gm15850, 2310009B15Rik, Rgs2, Tpr,
Odr4, Swt1, Trmt1l, Rnf2, Lamc1, Shcbp1l, Gm9530, Tdrd5, ENSMUSG00000103705, Axdnd1, Ralgps2, ENSMUSG00000101905, Mrps14, Prdx6, Suco, Mettl13, Slc19a2, Ccdc181, Ndufs2, Ufc1, Pfdn2, Nit1, F11r, Opn3, Chml,
Adss2, Desi2, Tfb2m, Cnst, Sccpdh, Coq8a, Pycr2, Tmem63a, Nvl, Cnih4, ENSMUSG00000102234, Mtarc2, Lyplal1, Smyd2, Vash2, Utp25, A130010J15Rik, Cr1l, Zbtb2, Rgs17, Pcmt1, Stxbp5, ENSMUSG00000112146, Utrn, B230208H11Rik,
Fuca2, Cited2, Myb, Hbs1l, Hey2, Rwdd1, Gm48045, Hdac2, Tube1, Fam229b, Cdk19, ENSMUSG00000038491, Afg1l, Snx3, Ostm1, Mtres1, Tbc1d32, Hsf2, 4930467K11Rik, Serinc1, Gcc2, Nrbf2, Rtkn2, Ccdc6, Cabin1,
Dip2a, Pcbp3, Slc19a1, Ube2g2, Trpm2, Pfkl, Pdxk, Hacl2, 2610008E11Rik, Bsg, Gm25794, Rnf126, Arid3a, Ndufs7, Apc2, Uqcr11, Abhd17a, Gm29093, Dot1l, Oaz1, Dohh, Nfic, Sirt6, Ankrd24, BC024063,
Gm4924, Uqcc6, Txnrd1, Gm38560, Polr3b, ENSMUSG00000097309, Fhl4, Tmem263, Rtcb, Fbxo7, ENSMUSG00000097692, Gnptab, Utp20, Ikbip, Apaf1, Slc25a3, Nr2c1, Ndufa12, Socs2, 5730420D15Rik, Ube2n, Galnt4, Gm48768, Gm47101, Ppp1r12a,
Nap1l1, Rab3ip, ENSMUSG00000112627, Nup107, Saxo6, Rassf3, Xpot, Mirlet7i, ENSMUSG00000112237, Usp15, ENSMUSG00000099088, Gm4129, Marchf9, Cdk4, Tspan31, A730063M14Rik, Arhgef25, Pip4k2c, Prim1, Gls2, Pa2g4, Eif4enif1, Patz1, Slc35e4, Mtmr3,
Zmat5, Uqcr10, Nf2, Ewsr1, Rhbdd3, Ykt6, Ogdh, Ppia, Snora9, Snhg15, Tbrg4, Sec61g, Rab1a, Aftph, Peli1, Zrsr1, Cct4, Ahsa2, 1700030C12Rik, Gm47279, Eml6, Snrnp25, Stk10, Fbxw11, Pank3,
Slu7, Ublcp1, Rnf145, Cyfip2, Mapk9, Rnf130, Rufy1, Rmnd5b, Sec24a, Vdac1, 9530068E07Rik, Rad50, Irf1, Cdc42se2, Mrpl22, Guk1, 2310033P09Rik, ENSMUSG00000072898, Mprip, Flcn, ENSMUSG00000087249, Nt5m, Med9, Med9os, Pemt,
Srebf1, Mief2, Mir5100, Shmt1, Dhrs7b, Natd1, B9d1, ENSMUSG00000060808, Ulk2, Akap10, Zswim7, Ttc19, Snord49b, Snord49a, 2410006H16Rik, Arhgap44, Zkscan6, Stx8, Cfap52, Tmem107, Rnf227, Kdm6bos, Atp1b2, Plscr3, Eif5a,
Ctdnep1, Elp5, ENSMUSG00000105100, Dvl2, Slc16a13, Pelp1, Med11, Pld2, ENSMUSG00000072768, Mink1, Slc25a11, Rnf167, Pfn1, Rabep1, Med31, 4930563E22Rik, Tax1bp3, Emc6, Rpa1, Smyd4, Crk, Ywhae, Vps53, Dbil5, Gemin4,
Nxn, Trp53i13, Taok1, Myo18a, Nek8, Tlcd1, Rab34, Ksr1, Atad5, Tefm, Myo1d, Lig3, Gm11423, Tada2a, Dhrs11, 4930502E09Rik, Rnft1, Gdpd1, Gm11479, Trim37, Gm11491, ENSMUSG00000098943, ENSMUSG00000105025, ENSMUSG00000098641, ENSMUSG00000104896,
Supt4a, Srsf1, Gm11508, Msi2, C030037D09Rik, Akap1, Trim25, Dgke, Mmd, Hlf, Spag9, Xylt2, Gm11542, Cbx1, Cdk5rap3, D030028A08Rik, Scrn2, Mrpl10, Lrrc46, Tbkbp1, Srcin1, Cisd3, Stard3, 1700003D09Rik, Zpbp2,
Rapgefl1, Hap1, Cnp, Psme3, Aarsd1, Rundc1, Gm27029, Ptges3l, Nbr1, Brca1, Rdm1, ENSMUSG00000065767, Ubtf, Nsf, Mapt, Strada, Tcam1, Smurf2, ENSMUSG00000099125, 1810010H24Rik, Gna13, Gm11696, Amz2, Arsg, Slc16a6,
Abca5, Map2k6, Kctd2, Atp5pd, Armc7, Nup85, Mif4gd, Slc25a19, Tsen54, Unk, Acox1, Ten1, Evpl, Srp68, Prcd, Tnrc6c, Pgs1, Ccdc40, Tbc1d16, Mir1932, Mrpl12, Mcrip1, Dus1l, Fasn, Csnk1d,
Ogfod3, Hexd, Narf, Wdr45b, Qtgal, Dtnb, Pfn4, Fam228b, Trib2, ENSMUSG00000097580, Pdia6, Grhl1, Rrm2, Cmpk2, Trappc12, Cbll1, Bcap29, Hbp1, Arl4a, Arl4aos, Immp2l, Hectd1, Arhgap5, ENSMUSG00000064663, 1700031P21Rik,
Sptssa, Nfkbia, Fbxo33, Fancm, Gm47870, Klhdc1, Nemf, Vcpkmt, Sos2, Nin, Actr10, Psma3, Timm9, 2700049A03Rik, Daam1, Ppm1a, Snapc1, Ppp2r5e, Sgpp1, Zbtb1, Zbtb25, ENSMUSG00000073000, Gm30025, Erh, Slc39a9,
Srsf5, ENSMUSG00000112880, Mideas, Entpd5, Bbof1, Eif2b2, Mlh3, Vash1, Irf2bpl, Gstz1, Pomt2, Adck1, Gm5655, Ccdc88c, Lgmn, Golga5, Itpk1, Ddx24, Ppp4r4, Dicer1, Yy1, Gm34220, Dync1h1, Gm35558, Mok,
4921507G05Rik, Ankrd9, Traf3, Gm15996, Ppp1r13b, Kif26a, Adss1, Cep170b, Gm47474, Pacs2, Tex22, Crip2, Tedc1, Cdca7l, Larp4b, Tbce, Ggps1, Arid4b, Trim27, Nkapl, H2ac13, H2bc13, H2ac14-ps, ENSMUSG00000105238, H2bc14,
H2bc22, H2ac22, ENSMUSG00000106281, Zfp322a, H3c8, H3c7, H2bc9, H2bc3, H2ac5-ps, ENSMUSG00000106595, Sox4, Cdkal1, Dusp22, Nqo2, Psmg4, Cdyl, Rpp40, Gm48746, Riok1, Cage1, Eef1e1, Tmem14c, Sirt5, Ranbp9, Gm33195,
Dtnbp1, Nhlrc1, Tpmt, Kdm1b, Zfp169, ENSMUSG00000053181, Auh, Higd2a, Nop16, Rnf44, Uimc1, Nsd1, Mxd3, Ddx41, ENSMUSG00000114633, Txndc15, Pcbd2, Hnrnpa0, Tut7, ENSMUSG00000114354, Fancc, Ercc6l2, Uqcrb, Ramacl, Ptdss1,
Mterf3, Zfp712, ENSMUSG00000114516, Cep72, Lysmd3, Rasa1, Rps23, Jmy, Arsb, Gm47210, Wdr41, Poc5, Hmgcr, Gfm2, Nsa2, Serf1, ENSMUSG00000097022, Ccnb1, Srek1, Erbin, ENSMUSG00000042590, Kif2a, 3830408C21Rik, Pde4d, Rpp14,
Il3ra, Oxsm, Kcnk5, Anxa7, Pofut4, Vdac2, Gm26660, Anxa11, Il17rd, Dcp1a, Sfmbt1, Pbrm1, Gnl3, Capn7, Dph3, Oxnad1, Ncoa4, Ercc6, Bmpr1a, Wapl, ENSMUSG00000115007, Gm49032, Ero1a, Styx, Ddhd1,
Mir5131, Lgals3, Atg14, ENSMUSG00000115571, Ktn1, Parp2, Rpph1, Pip4p1, Zfp219, Gm49086, Zfhx2, Ap1g2, Carmil3, Dcaf11, ENSMUSG00000053588, Emc9, Rnf31, Psme2, Cpap, Pspc1, Il17d, Micu2, ENSMUSG00000097303, Rcbtb1, Mtmr6,
Kpna3, Ints6, Ctsb, Fdft1, Dpysl2, Gm5464, Bnip3l, Tnfrsf10b, Ppp3cc, Fndc3a, Rb1, Lrrc63, Lcp1, Gtf2f2, Naa16, Pibf1, Dis3, Uchl3, Cln5, Tgds, Gpr180, Uggt2, Gm16835, Rap2a, Rictor,
Cplane1, Zfr, Golph3, 1810049J17Rik, Rida, Pop1, Fbxo43, Ywhaz, Gm34529, Rrm2b, ENSMUSG00000115249, Slc25a32, Dcaf13, Ebag9, Utp23, Ext1, Mtss1, Sqle, Trib1, Ndrg1, ENSMUSG00000091412, Ptp4a3, Them6, Top1mt, Rhpn1,
Zc3h3, Mroh6, Zfp623, Zfp707, ENSMUSG00000116120, Gpaa1, Mroh1, Adck5, Vps28, Zftraf1, Kifc2, Slc33a2, Zfp647, ENSMUSG00000084864, Pdxp, Triobp, Tmem184b, Cbx7, Syngr1, Tef, Xrcc6, Desi1, Cenpm, ENSMUSG00000075511, Samm50,
Ppara, Ttc38, Trabd, 1810021B22Rik, Prickle1, Adamts20, Pus7l, Irak4, Ano6, ENSMUSG00000097643, Pfkm, Senp1, ENSMUSG00000097150, 4930578M01Rik, Spats2, Prpf40b, Nckap5l, Racgap1, Asic1, Larp4, ENSMUSG00000100084, Atf1, Acvr1b, Eif4b, Tarbp2
